Set: PMC3061251__F1
Species: Homo sapiens
Database: Harmonizome dataset PFOCR Pathway Figure Associations 2023
Description: Viral infection triggers the IFNB signal transduction pathway of the host innate immune system, activating the antiviral state (Pathway Figure Optical Character Recognition, )
Study: PMC3061251
Link: https://pfocr.wikipathways.org/figures/PMC3061251__F1.html
Set type: pathway

Genes (10):
- ELF2 (E74 like ETS transcription factor 2)
- IFNAR1 (interferon alpha and beta receptor subunit 1)
- IFNAR2 (interferon alpha and beta receptor subunit 2)
- JAK1 (Janus kinase 1)
- STAT1 (signal transducer and activator of transcription 1)
- STAT2 (signal transducer and activator of transcription 2)
- TANK (TRAF family member associated NFKB activator)
- TEK (TEK receptor tyrosine kinase)
- TLR3 (toll like receptor 3)
- TYK2 (tyrosine kinase 2)
